Gene list: TG(22:1(13Z)/20:5(5Z,8Z,11Z,14Z,17Z)/20:2n6)
Species: Homo sapiens
Database: Harmonizome dataset HMDB Metabolites of Enzymes
Link: http://www.hmdb.ca/metabolites/HMDB51854
Set type: metabolite
Association: protein-metabolite associations by manual literature curation
Measurement: association by literature curation

Genes (34):
APOA1, APOA4, APOA5, APOB, APOC3, APOE, CD36, CEL, CES1, CETP, CPT1A, CPT1B, CPT2, DGAT1, DGAT2, LIPA, LIPC, LIPE, LIPF, LIPG, LPL, MGLL, MOGAT1, MOGAT2, MOGAT3,
MTTP, P4HB, PLB1, PNLIP, PNLIPRP1, PNLIPRP2, PNPLA3, PNPLA4, SLC27A1
